Organism: Mus musculus
Source: Mouse Genome Informatics, Mammalian Phenotype annotations of single-gene genotypes

Genes whose perturbation gives this phenotype (22):
- Sim2 (single-minded family bHLH transcription factor 2): Sim2<tm1Shmb>/Sim2<tm1Shmb> PMID:12203729
- Hoxa5 (homeobox A5): Hoxa5<tm1Rob>/Hoxa5<tm1Rob> PMID:9441679
- Hoxa2 (homeobox A2): Hoxa2<tm1Grid>/Hoxa2<tm1Grid> PMID:7903600
- Otx1 (orthodenticle homeobox 1): Otx1<tm1Sia>/Otx1<tm1Sia> PMID:9077465
- bd (bradypneic): bd/bd PMID:893991
- Lmna (lamin A): Lmna<Gt(S7-1F1)Sor>/Lmna<Gt(S7-1F1)Sor> PMID:21818413
- Celsr3 (cadherin, EGF LAG seven-pass G-type receptor 3): Celsr3<tm1Agof>/Celsr3<tm1Agof> PMID:15778712
- Npr2 (natriuretic peptide receptor 2): Npr2<slw>/Npr2<slw> PMID:20616347
- Sox9 (SRY (sex determining region Y)-box 9): Sox9<tm1Crm>/Sox9<+> PMID:11371614
- Zeb1 (zinc finger E-box binding homeobox 1): Zeb1<Tw>/Zeb1<Tw> PMID:13539273
- Dlx5 (distal-less homeobox 5): Dlx5<tm1Levi>/Dlx5<tm1Levi> PMID:10433909
- Gad1 (glutamate decarboxylase 1): Gad1<tm1Mrc>/Gad1<tm1Mrc> PMID:9326630
- Bnc2 (basonuclin zinc finger protein 2): Bnc2<Gt(pU21)18Imeg>/Bnc2<Gt(pU21)18Imeg> PMID:19706529
- Cdkn1c (cyclin dependent kinase inhibitor 1C): Cdkn1c<tm1Bbd>/Cdkn1c<tm1Bbd> PMID:9136926; Cdkn1c<tm1Kat>/Cdkn1c<tm1Kat> PMID:10731669; Cdkn1c<tm1Sje>/Cdkn1c<tm1Sje> PMID:9144284
- Kit (Kit proto-oncogene receptor tyrosine kinase): Kit<tm3Ber>/Kit<tm3Ber> PMID:15067126
- Eh (hairy ears): Eh/Eh PMID:17520166
- Foxf2 (forkhead box F2): Foxf2<tm1Miu>/Foxf2<tm1Miu> PMID:12812790
- Foxd1 (forkhead box D1): Foxd1<tm1Lai>/Foxd1<tm1Lai> PMID:8666231
- Dlg1 (discs large MAGUK scaffold protein 1): Dlg1<Gt(gt1.8geo)1Ber>/Dlg1<Gt(gt1.8geo)1Ber> PMID:11238884
- Glg1 (golgi apparatus protein 1): Glg1<Gt(KST005)Byg>/Glg1<Gt(KST005)Byg> PMID:20023171
- Dlx2 (distal-less homeobox 2): Dlx2<tm1Jlr>/Dlx2<tm1Jlr> PMID:7590232
- Dsg3 (desmoglein 3): Dsg3<sqk>/Dsg3<sqk> PMID:25542773

Phenotype: meteorism
condition in which excess gas accumulates in the gastrointestinal tract or peritoneal cavity, often resulting in abdominal distention, excess flatulence and/or belching
Identifier: MP:0009247
Synonyms: gastrointestinal bloating; tympania; tympanism; tympanites
Parent terms: is a distended abdomen; is a abnormal digestive system physiology
